microRNA set: ZNF267
Species: Homo sapiens
Database: miEAA, miRTarBase mature

microRNAs (53):
- hsa-miR-122b-3p
- hsa-miR-130a-5p
- hsa-miR-137-3p
- hsa-miR-154-5p
- hsa-miR-15a-5p
- hsa-miR-15b-5p
- hsa-miR-16-5p
- hsa-miR-183-3p
- hsa-miR-190a-3p
- hsa-miR-192-5p
- hsa-miR-195-5p
- hsa-miR-21-3p
- hsa-miR-215-5p
- hsa-miR-2276-3p
- hsa-miR-23a-3p
- hsa-miR-23b-3p
- hsa-miR-23c
- hsa-miR-25-3p
- hsa-miR-3064-3p
- hsa-miR-3160-5p
- hsa-miR-32-5p
- hsa-miR-320a-3p
- hsa-miR-320b
- hsa-miR-320c
- hsa-miR-320d
- hsa-miR-363-3p
- hsa-miR-367-3p
- hsa-miR-410-3p
- hsa-miR-424-5p
- hsa-miR-4429
- hsa-miR-4477b
- hsa-miR-4482-3p
- hsa-miR-4633-5p
- hsa-miR-4680-3p
- hsa-miR-4729
- hsa-miR-4772-3p
- hsa-miR-488-3p
- hsa-miR-497-5p
- hsa-miR-510-3p
- hsa-miR-548e-5p
- hsa-miR-548m
- hsa-miR-5692a
- hsa-miR-5692b
- hsa-miR-5692c
- hsa-miR-6124
- hsa-miR-651-3p
- hsa-miR-6838-5p
- hsa-miR-6841-3p
- hsa-miR-6885-3p
- hsa-miR-7159-3p
- hsa-miR-92a-3p
- hsa-miR-92b-3p
- hsa-miR-98-5p
